# NAIF1 (nuclear apoptosis inducing factor 1)

Organism: Homo sapiens
Source: ChEA3 tissue library, prostate
Content: genes co-expressed with the factor in samples of this tissue

Co-expressed genes (300):
PSMC3, NABP2, MRM2, DNLZ, NSUN5, TUFM, SNRNP25, RITA1, FAHD1, LSM4, HSD17B10, NLE1, RFC2, ATG4D, NTMT1, FBXL15, KBTBD4, CCDC137, MCAT, HDDC3, ECI1, SURF2, POP7, MRPS7, TLCD1,
ZNHIT2, UQCC3, MRM3, PDRG1, THAP7, AKIP1, ESS2, NELFE, REXO4, NAA10, TIMM29, POC1A, TGFBR3L, P3H4, APRT, TRPM2, CISD3, SAC3D1, MRPS11, TIMM10, DDX28, SF3B2, ZNF689, SLC25A11, DPCD,
HOXC9, ALKBH4, SFXN4, NR2C2AP, R3HCC1, ZNF408, CDK16, GPANK1, PYCR3, GADD45GIP1, APEH, TIMM22, PGP, CLPB, SDHAF1, DRG1, RPSA, NAXE, TBCB, EID2, FDX2, MRPS12, ZMYND19, ELP5, UBE2S,
RPA3, PRPF6, GRPEL1, PSMD8, GFER, TACO1, MRPL49, DOLPP1, MIF4GD, COIL, ARPC5L, SPOUT1, EME1, TSEN34, COX4I1, ZNRD2, RUVBL1, MRPL12, PA2G4, FASTKD5, NKIRAS2, XXYLT1, TMEM11, CLPP, JMJD4,
MED19, FKBPL, PGAM5, RBMX2, AK1, MRPS16, MRPL34, LIPT2, HRAS, POLR2E, WRAP53, OAZ1, UCK2, DDX49, RNF40, PSMC5, XTBD1, ALG1, HSD17B1, ZNF777, ZNF48, NFS1, SMKR1, RALY, NUDT2,
TKFC, MPDU1, ENTR1, TYSND1, UBL4A, TMEM186, DMAC1, SLX9, TIMM8B, PHF23, MRGBP, FIBP, TMEM250, MPI, TIMM13, PPP2R5D, TPI1, MGMT, PTGES2, APEX2, CDC34, NUTF2, MRPS34, POP4, MRPL4,
MRPL2, MRPS18B, C1orf35, TBL2, CCDC25, SMPD2, MED16, EEF2KMT, PAXX, ISY1, MRPL11, TMEM97, RAD51, YWHAE, TEDC2, C8orf33, SLC27A4, RPP38, UCK1, RPUSD1, TRAPPC2L, GPKOW, MRPL21, FAM174C, C19orf25,
ZNF771, TEDC1, HADHA, OXLD1, POLR3K, TSEN54, SNW1, POLR3D, TTI2, CNOT9, C11orf98, RPUSD2, CYREN, RNF113A, ECE2, ITPK1, ZNF764, PAFAH1B3, CSAG1, MSRB1, CARD9, TSSK6, POLD2, SNX11, RPL36,
METTL1, NDUFA6, PTPMT1, DNAJC30, GTF2H3, ALYREF, SSNA1, NT5C3B, MRPL28, ANAPC11, HPS6, KCTD5, MRPL17, WDR5, SLC39A3, JPT1, PPCDC, GRK6, NKPD1, ATP5MG, NDUFAF8, ROM1, NIPSNAP1, CCNE1, SLC37A4,
PARD6A, F12, ETV2, SRP72, MPV17L2, GSS, ATP5F1D, DDX54, RPL18A, RNASEH1, HNRNPL, RBBP8NL, CHID1, NSDHL, LRRC8E, CINP, STK32C, EARS2, SOX12, GRWD1, ADSL, AIMP2, CDC6, ZSWIM3, SPC24,
PFDN6, MRPL16, NSMCE3, SELENOH, MED29, ATP5MF-PTCD1, MEPCE, EMC9, SAMD1, COQ3, NDUFS6, ANAPC7, YIF1B, CDT1, ISG20L2, TSR3, RNF187, SLC25A17, MDH2, ZNF511, ACOT2, PMPCA, AP2S1, TIMM44, ZNF497,
KARS1, ZNF324B, PIH1D2, BEX5, CENPBD1P, SNRNP48, GTPBP4, URM1, DBR1, IGFLR1, ENDOG, SCAND1, ALKBH7, TUSC2, ZC2HC1C, MRPL38, CENPBD2P, FARSA, RPP25L, NPRL2, ASPHD1, EPN3, PYM1, TSSC4, ZNF232
